GO term: endonucleolytic cleavage in ITS1 to separate SSU-rRNA from 5.8S rRNA and LSU-rRNA from tricistronic rRNA transcript (SSU-rRNA, 5.8S rRNA, LSU-rRNA)
Species: Homo sapiens
Database: Gene Ontology annotations
Description: Endonucleolytic cleavage between the SSU-rRNA and the 5.8S rRNA of an rRNA molecule originally produced as a tricistronic rRNA transcript that contained the Small SubUnit (SSU) rRNA, the 5.8S rRNA, and the Large SubUnit (LSU) rRNA, in that order, from 5' to 3' along the primary transcript.
Identifier: GO:0000447
Parent terms: is a endonucleolytic cleavage of tricistronic rRNA transcript (SSU-rRNA, 5.8S rRNA, LSU-rRNA); part of maturation of SSU-rRNA from tricistronic rRNA transcript (SSU-rRNA, 5.8S rRNA, LSU-rRNA); part of maturation of 5.8S rRNA from tricistronic rRNA transcript (SSU-rRNA, 5.8S rRNA, LSU-rRNA)
Aspect: biological process
Evidence codes: IBA biological aspect of ancestor; ISS sequence or structural similarity

Genes annotated directly (2):
- NOP14 (NOP14 nucleolar protein): involved in, ISS
- UTP20 (UTP20 small subunit processome component): involved in, ISS PMID:15590835

Genes annotated directly: involved in, IBA (10):
- ABT1 (activator of basal transcription 1)
- FCF1 (FCF1 rRNA-processing protein)
- KRI1 (KRI1 homolog)
- NOP9 (NOP9 nucleolar protein)
- POP1 (POP1 ribonuclease P/MRP subunit)
- RCL1 (RNA terminal phosphate cyclase like 1)
- RPP40 (ribonuclease P/MRP subunit p40)
- RPS21 (ribosomal protein S21)
- RRP9 (ribosomal RNA processing 9, U3 small nucleolar RNA binding protein)
- RRS1 (regulator of ribosome synthesis 1)
